Gene list: receptor internalization (GO:0031623)
Species: Danio rerio
Database: FishEnrichr library GO Biological Process GeneRIF Predicted zscore
Set type: genes predicted for the term from their co-expression with genes already linked to it

Genes (62):
nrl, asic1a, unc119a1, rbp3, kita, flot1a, atp6v1aa, zic2a, dmxl2, fez1, tp53bp2b, itgb8, vamp2, pmela, gnb1a, nav3, hipk2, fat1a, ncor1, lrp2a, spred2b, ndrg4, clcn2b, appb, mkxa,
crb1, zic3, mapk8b, zmiz2, diras1a, kidins220b, efnb2b, zic1, islr2, atp6v0cb, numbl, plxnb2b, ano1a, pmelb, lft2, plxna2, sox32, clstn1, sptan1, kif1b, cacna1aa, snap25a, c1qtnf4, cacna1ab, atp6v1b2b,
foxo3b, neurod1, appa, fgf8a, epas1b, cdk5r1b, atp6v1h, dner, slc24a5, glcci1a, stmn4, slc17a7a
